# Newborn neuron, Brain

Organism: Mus musculus
Source: CellMarker 2.0
Tissue: Brain
Condition: normal

Marker genes (3):
- Dcx (doublecortin): experiment (PMID 34525348)
- Neurod1 (neurogenic differentiation 1): experiment (PMID 30635555)
- Sema3c (sema domain, immunoglobulin domain (Ig), short basic domain, secreted, (semaphorin) 3C): experiment (PMID 30635555)

Papers: Single-cell transcriptomic analysis of mouse neocortical development. Nature communications 2019 (PMID 30635555) | Visualization of individual cell division history in complex tissues using iCOUNT. Cell stem cell 2021 (PMID 34525348)
